Organism: Homo sapiens
Source: PANTHER Pathway, Enrichment Map gene sets

Genes (3):
PCCB, ECHDC1, MMUT

Pathway: Succinate to proprionate conversion
Identifier: P02777
